Transcription factor: SCX (scleraxis bHLH transcription factor)
Species: Homo sapiens
Database: ChEA3, ARCHS4 co-expression library
Content: the 300 genes whose expression follows the factor's most closely across public RNA-seq samples

Co-expressed genes (300):
TSGA10, VPS4A, PPDPF, IER5L, PAX8, CCDC28A-AS1, PPP1R16A, IRX5, SCRIB, SMARCA4, EFNA3, PABPN1, USP32P3, ARHGAP6, SLC2A4RG, SLC25A29, NOXA1, UCHL1, MROH1, TMEM259, INPP5J, FBRSL1, ATN1, TG, CPSF1,
MAP7D1, ZNRF4, ARVCF, SEMA6C, ZNF358, RHPN1, ZMIZ2, YIPF2, OPLAH, PCGF2, DOCK7, MLLT1, DVL1, DLGAP4, PLXNB2, KIFC2, NDUFA8, ANO8, TNRC18, NCOR2, MTA1, MAFK, UBALD1, EPS8L2, SPEG,
CCDC136, NR2F6, SH3GLB2, ZDHHC8, GRIN2A, SGSM2, DDX11L16, MT-ND3, SREBF1, MAP2K7, GPR153, DMAC1P1, NRBP2, CELF5, INPPL1, POU1F1, INTS1, DUS1L, AP2A2, CENPB, KIF5C, OPRL1, PTPN23, NFIC, ZSWIM4,
PTOV1, CAMK2N2, GGN, SLITRK4, MICALL2, TSC2, HSPB1, ZNF787, NR2F2, ADRA1D, BOP1, TAF1C, CNIH2, ATP6V0C, SAMD1, LAMA5, VEGFB, ARFGAP1, SACK1H, GSK3A, MROH6, CLDN3, SSBP4, MIB2, GRP,
GPM6A, SNRNP70, AP3D1, PTMS, LGI2, RING1, ATF4, TBATA, KMT2B, MT-ATP6, PPP1R12C, FZD1, KLHL17, ZNF865, EPN1, ZFTRAF1, GRINA, LTBR, MAP2K2, NELFB, PRRT4, PPP1R14B, INF2, TSR3, ZNF598,
OBSL1, LZTS2, SCAF1, AMH, EPB41L1, STAG2, FASTK, BCAR1, D2HGDH, RAB11B, ACAP3, LSM14B, GPAA1, THBS3, ZNF579, FBRS, FAM171A2, CLCN7, NRN1, CAPN15, DMPK, ANKRD11, MDFI, CUEDC1, VPS37D,
GRIN2D, RHBDF1, CIC, SEZ6L2, TRAF7, MZT2B, HAGHL, DNAJB2, TSHR, CEP170B, CNOT12, CASTOR3P, NPDC1, ULK1, KIAA0930, TMEM184A, WASH6P, GPC1, GIPC1, SINHCAFP3, GLI4, IDUA, JUND, RFNG, SCNN1D,
ANKRD13B, LTBP4, SIX5, CAMSAP3, CPT1B, ZNRF1, PRR12, RPS15AP38, FAM89B, RGL2, DTX3, CLASRP, AHDC1, PRELID1P2, PRKACA, DOK7, PPP1R3F, MAP6, CTDNEP1, IL11RA, CDK5RAP3, B4GALNT4, GLIS2, JAG2, CHTF18,
EPS8L1, MPHOSPH8, CSNK1E, PPP2R5B, RHOT2, BRIX1P1, LTBP3, DYNLL2, ERF, LEMD2, CORO6, RTN2, AKT1, RECQL4, EDF1, ELMO3, AMIGO1, GNAS, HSF1, NPIPA1, CCDC106, B3GALT6, NUMBL, RNF187, NXPH4,
RPL28, RTN4RL2, AGRN, LCN12, GPC2, TNK2, SSH3, MAST2, DAPK3, MXD4, CEP131, MIDN, CBX4, CHMP4B, ZFPM1, ANAPC2, APC2, TMEM132A, RNF112, AKT1S1, SYMPK, IYD, CDH24, TLE5, CHD3,
MAB21L3, GIGYF1, STK11, LLGL2, MAPK15, PILRB, MACROD1, ACADVL, ZNF512B, FOXP4, MLXIP, TTC3, GPSM1, VWA1, BTBD2, MT-ND6, PACS2, ATP13A1, TPRN, UGT3A2, TELO2, ZSWIM8, IRX3, CHKB-CPT1B, NAT14,
TRIP10, GDF15, RGL3, PLEC, REPIN1, ZBTB46, ARHGAP39, MEX3A, PHF14, MYPOP, CLDN16, UBE2M, CD81, LSR, FOXE1, HDAC10, SMTN, ATP13A2, CLUH, LMF2, EVI5L, PLXNB1, MRGBP, PIEZO1, CTXN1
